# MP_ABNORMAL_HEPATOCYTE_PHYSIOLOGY

Organism: Mus musculus
Source: MSigDB 2026.2.Mm, Mammalian Phenotype Ontology

any functional anomaly of the main structural specialized epithelial cells which normally organize into interconnected plates called lobules

Members (130):
Acsm3 Adamts3 Adamts7 Adar Aldh2 Bco2 Bcs1l Bub1b C3 Cav1 Cbs Ccdc134 Ccndbp1 Ccr2 Ccr5 Cdk2 Cdk5rap3 Cebpa Ces1d Ces1g Clock Clspn Cluh Col1a1 Colgalt1
Cox14 Creld2 Ctnnb1 Dennd1a Dguok Eif6 Elovl6 Entpd5 Epo Epor Ercc1 Esrp2 Fah Faim Fas Fasl Gba1 Gfer Glmp Grn Gys2 Hacd2 Hint2 Hnf1a Ifngr1
Igf2 Igfbp1 Ikbkb Ikbkg Il10 Il6ra Iqgap2 Jun Klf15 Krt18 Ldlr Lep Lepr Lmna Map2k4 Meis2 Mgat3 Mir149 Moap1 Mrps12 Mrps34 Mrs2 Ms4a7 mt-Nd6 Mycn
Ncoa5 Ncoa6 Nfe2l2 Nr1h4 Nr1i2 Nrbf2 P2ry13 Pdss2 Picalm Pilra Pink1 Plg Polb Pon3 Prkab1 Prox1 Rb1cc1 Rbck1 Reg2 Rela Rgn Rnf139 Rragc Rxra Sart1
Sat1 Sec61a1 Sel1l Selenop Selenov Sgms2 Slc13a5 Slc16a13 Slc20a1 Slc25a17 Slc25a47 Slc39a14 Slco1a1 Slco1a4 Sod2 Sptbn1 Stab2 Stat1 Sumf1 Tcf7l2 Tgfbr2 Them5 Timp3 Tlr4 Tnip1
Trim24 Trim27 Uqcrfs1 Vasn Xbp1

Exact source: MP:0010080
